Relations of Homo sapiens ZNF275 in curated interaction databases, through Pathway Commons

ZNF275 interacts with ABT1 (BioGRID) [PMID 33961781]; BAHD1 (IntAct/BioGRID) [PMID 32296183]; CNBP (IntAct/BioGRID) [PMID 28514442, 33961781]; H2AB2 (BioGRID) [PMID 33961781]; H2AB3 (BioGRID) [PMID 33961781]; KRTAP10-9 (IntAct/BioGRID) [PMID 32296183]; LIN28A (IntAct/BioGRID) [PMID 32296183]; NOTCH2 (BioGRID) [PMID 33961781]; RBM10 (IntAct/BioGRID) [PMID 32296183]; RBMS2 (BioGRID) [PMID 33961781]; RNF4 (IntAct/BioGRID) [PMID 29180619, 32296183]; RPL26 (BioGRID) [PMID 33961781]; RPL26L1 (BioGRID) [PMID 33961781]; RPS19 (BioGRID) [PMID 33961781]; TRAF4 (IntAct/BioGRID) [PMID 32296183]; TRIM41 (IntAct/BioGRID) [PMID 32296183]; UBE2O (BioGRID) [PMID 34921745]; VIRMA (BioGRID) [PMID 29507755]; YTHDC1 (BioGRID) [PMID 34048709]; ZNF329 (IntAct/BioGRID) [PMID 32296183]; ZNF648 (IntAct/BioGRID) [PMID 32296183]; ZNF792 (IntAct/BioGRID) [PMID 32296183]; ZNF837 (IntAct/BioGRID) [PMID 32296183].